# late elongation-stage spermatid

Organism: Drosophila melanogaster
Source: Alliance of Genome Resources curated wild-type expression

A nearly fully elongated spermatid bigger than 1.2 mm length, with a needle-shaped nucleus.

Genes expressed here (7):
- dj (don juan): (adult stage, in situ reporter) PMID:15183715; (spermatogenesis, in situ reporter) PMID:15183715
- ProtA (Protamine A): (adult stage, RNA in situ) PMID:20138392
- CG30356 (uncharacterized protein): (adult stage, in situ reporter) PMID:25464903
- ddbt (deadbeat): (adult stage, in situ reporter) PMID:27029731
- tHMG1 (testis-enriched HMG-box-containing protein 1): (adult stage, in situ reporter) PMID:25464903
- CNT1 (Concentrative nucleoside transporter 1): (adult stage, in situ reporter) PMID:36105362
- ProtB (Protamine B): (adult stage, RNA in situ) PMID:20138392

Identifier: FBbt:00057002
Synonyms: needle stage spermatid
Parent terms: is a elongation stage spermatid
